# P04395 Vasopressin synthesis

Organism: Homo sapiens
Source: miEAA, miRWalk Pathways mature

microRNAs (22):
- hsa-miR-16-5p
- hsa-miR-30a-5p
- hsa-miR-125a-5p
- hsa-miR-192-5p
- hsa-miR-30c-5p
- hsa-miR-125b-5p
- hsa-miR-1301-3p
- hsa-miR-96-5p
- hsa-miR-484
- hsa-miR-155-5p
- hsa-let-7b-5p
- hsa-miR-17-5p
- hsa-miR-1-3p
- hsa-let-7d-5p
- hsa-miR-215-5p
- hsa-miR-93-5p
- hsa-miR-335-5p
- hsa-miR-615-3p
- hsa-miR-124-3p
- hsa-miR-21-5p
- hsa-let-7e-5p
- hsa-miR-196a-5p
